# dendritic transport

Organism: Rattus norvegicus
Source: Gene Ontology annotations
Aspect: biological process
Evidence codes: IEA electronic annotation; ISO sequence orthology

The directed movement of organelles or molecules along microtubules in dendrites.

Genes annotated directly (5):
- AABR07046707.1: involved in, IEA
- Stau2 (staufen double-stranded RNA binding protein 2): involved in, IEA
- Rabgef1 (RAB guanine nucleotide exchange factor 1): involved in, IEA; ISO
- Stau1 (staufen double-stranded RNA binding protein 1): involved in, IEA
- Kif2a (kinesin family member 2A): involved in, ISO

Further genes annotated to more specific terms (18):
- Kif3a (kinesin family member 3a)
- Kif1a (kinesin family member 1A)
- Pura (purine rich element binding protein A)
- Kif5c (kinesin family member 5C)
- Kifap3 (kinesin-associated protein 3)
- Kif17 (kinesin family member 17)
- Flot2 (flotillin 2)
- Kifc2 (kinesin family member C2)
- Kif5b (kinesin family member 5B)
- Rab17 (RAB17, member RAS oncogene family)
- Septin9 (septin 9)
- Wasf1 (WASP family member 1)
- Kif5a (kinesin family member 5A)
- Hnrnpu (heterogeneous nuclear ribonucleoprotein U)
- Kif3b (kinesin family member 3B)
- Trak2 (trafficking kinesin protein 2)
- Sfpq (splicing factor proline and glutamine rich)
- Kif21b (kinesin family member 21B)

Identifier: GO:0098935
Synonyms: dendrite cargo transport
Parent terms: is a axo-dendritic transport
Child terms with annotated genes: retrograde dendritic transport (1); anterograde dendritic transport (13); dendritic transport of mitochondrion (2); dendritic transport of messenger ribonucleoprotein complex (4)
